Organism: Xenopus tropicalis
Source: Gene Ontology annotations (part 2 of 2)
Aspect: cellular component
Further genes annotated only to more specific terms: 545
Evidence codes: IBA biological aspect of ancestor; IDA direct assay; IEA electronic annotation; ISS sequence or structural similarity; NAS non-traceable author statement

Genes annotated directly: located in, IEA | is active in, IBA, continued:
hsf4, esrra, pkp2, cebpe, coe3l, rbfox1, nova1, tnni3k, LOC100498654, znf653, elp5, tfcp2, foxf2, LOC101732786, rbm14, rfc5, esrrb, id4, znf282, foxe3, atxn1l, znf513, tox2, zbtb25, zbtb35,
brd1, znf554, rbm47, spic, hoxd10, ehmt1, LOC105945411, esr-5, pms1, shox, phax, LOC108644779, anp32c, sp5l, per1, phc1, ppp1r13l, mga, rorb.2, scml2, camta1, XB5934250, prkaca, hivep1, daxx,
hoxa11, yap1, mxi1, carnmt1, tfap2c, zc3h14, foxb2, znf292, hoxb2, nacc1, phc3, tfe3, LOC105947706, prdm14, arnt2, zbtb24, LOC116411484, gon4l, mycl, ipo4, znf84, hoxa13, ercc5, mtdh, LOC100493338,
pelp1, aicda, nr2e1, cited1, rnf169, tspyl2, hif1a, ppp5c, jade1, tesmin, chaf1b, mix1, wrnip1, morc3, gata1, wiz, pitx3, parp14.2, brpf1, znf438, znf536, XB5970036, csrnp3, thap5, mapk4,
nkx3-1, ptbp2, LOC101730373, tcea1, znf329, LOC105946211, ublcp1, vgll3, psma1, tgif1, mxd1, ccnt1, myef2, sox17b, atf5.2, psma6, nkx2-4, ar, mkx, LOC100486631, zhx2, khdrbs3, LOC116407752, rela, smc1b,
tbx1, bcl6, LOC116406440, tox3, nr3c1, edf1, rest, stag3, nfyc, znf865, foxn2, mxd3, ube4b, tbr1, fan1, hoxa6, pax8, myocd, nmd3, ssb, psma5, klf5, tshz3, znf782, hes5.2,
foxn1, deaf1, cstf3, pask, LOC101732848, rchy1, chd2, LOC108644510, LOC116407557, slc2a4rg, ik, tlx3, znf142, csrnp1, hoxc6, pax9, LOC116407565, LOC101731131, LOC100488751, ifi35, atoh7, mllt10, znf639, ankrd17, ptbp1,
zfat, tp53, espl1, bix1, rbfox3, emx1l, LOC101732669, prrx1, ccne2, hivep3, ctbp2l, sp9, msx2, smarcad1, brd7, gli1, foxn4, LOC101735065, LOC100496561, LOC116406459, pus7, arid3c, ippk, naa40, LOC116411046,
polm, uba52, ing4, ing1, znf333, LOC108644830, ipo5, gfi1b, lmx1a, LOC108645225, asf1b, spi1, znf630, pdx1, LOC100494203, sp3, rad54l2, xpo1, cpsf1, znf850, nsd1, LOC105945436, fancd2, gsx1, slf1,
dmrt3, atoh1, usp4, setdb1, znf385d, dusp1, nrf1, LOC116406489, hmgb1, cryaa, pkn3, nfib, trip4, foxj3, elk1, ski, mecom, rara, racgap1, LOC100485137, zhx3, LOC100488076, erf, rita1, abitram,
poll, foxl3, nr2f6, pin1, nkx6-1, ddb1, elf3, LOC100496553, LOC105947729, ccnl1, dmrta2, foxj1, tet2, ppef2, tox4, stat5b, nsmce2, h2ac13, tbx4, kdm4a, chd6, neurod1, tlx1, mybl2, prdm16,
LOC116407549, LOC100493847, LOC100493966, LOC105947722, foxl1, not, mlxip, anp32b, LOC108647919, hoxa7, zfhx4, parp14.3, zbtb22, psma7, alkbh1, phc2, ss18, LOC101734875, LOC116407534, sia2, rbm4b, LOC116411620, emx2, fignl1, LOC100498553,
cdk12, usp3, LOC101732321, myf6, blm, akap8l, sltm, ccnc, phf23, LOC116407737, zbtb18, mapk6, cebpb, bbx, fancl, zbtb1, cdc6, hnrnpm, mettl16, klf15, papola, rfx5, znf397, mcm7, sfmbt2,
ercc2, relb, stag2, vax1, prdm4, limk1, vgll2, eomes, vsx2, LOC116411661, dusp12, ubap2l, LOC116408710, rpain, meig1, hoxd1, grhl3, bhlha15, bcorl1, foxd2, glis2, nkx1-2, dusp16, XB5832479, mdn1,
znf16, znf280d, rora, tle1, LOC108647437, cdkl2, spen, kdm4c, glis1, zbtb12, rbm20, ptma, ppef1, hes3, mok, phf21a, znf180, creb5, nab2, egln2, macroh2a2, jarid2, dlx2, ddx31, LOC108644828,
LOC100485271, erfl, LOC101732880, fev, zfpm1, nsfl1c, zbtb3, prkdc, cebpg, nr4a1, helq, nfatc4, LOC100487103, prdm8, bcor, LOC100493522, zmynd11, LOC100490338, LOC100494987, arvcf, psmb2, esrrgr, or5ar6, hoxb7, maff,
foxo4, cand2, zbtb20, meis2, ctnnd1, sox14, zic4, LOC100485340, ventx2.2, h2ac16, cilk1, LOC108644780, sirt6, znf91, ovol2, LOC116407743, satb2, gtf3c2, dek, LOC101731006, LOC101732793, atf7ip, klf12, cand1, pir,
LOC101733186, apex1, ighmbp2, zbtb8b, cebpd, LOC108647920, ahnak2, esr1, zbed10, plaa, tfap2d, xpc, scml4, mlxipl, LOC101731710, bmal1, LOC100485854, LOC101731420, ahr, znf852, rai1, LOC105947134, snai2, nacc2, ing2,
pprc1, h4c1, ogg1, pcnp, fbxw7, LOC100489897, sra1, irf2, parp12.3, msx1, znf423, znf324b, rbx1, znf229, neurod2, wdr4, tp63, hes6, mbd2, hic2, smc6, rtel1, mcm2, ctnnbip1, rad18,
hey2, LOC116410384, scmh1, wrn, ak6, LOC100498644, kin, traf7, zup1, hirip3, khsrp, LOC105945546, eya1, tceanc, mvp, LOC100486672, morc2, tbx3, gata3, ankrd2, stat2, LOC108648781, pax7, rrp1b, LOC100490272,
six1, tp53bp2, dbp, nsd2, LOC100486951, ngrn, brpf3, zbtb49, dlx3, LOC100492742, wee1, meox2, pten, nkx2-2, LOC100496815, sall3, tcerg1, arid3b, LOC101731242, sox8, tbx18, trub1, maf1, tbx22, znf462,
homez, oip5, srpk1, LOC116411609, park7, znf24l, ppp4c, zbtb5, gsk3b, LOC108644467, znf234, LOC100492197, fezf2, l3mbtl1, mafk, LOC100493797, barhl2, bhlhe22, LOC116407689, XB5904899, per3, ctbp1, LOC116411611, sfmbt1, sox21,
LOC100498473, isx, smarca2, hnrnpll, LOC101732212, dcaf1, cdca7e, runx1, rnf7, ube2i, tbrg1, matr3, rbpj, cnot6l, lcorl, znf37a, LOC101730426, LOC101732252, egln3, ddb2, zfx, lmx1b, tbx5, cdx2, etv3l,
myt1, LOC100487471, drap1, nfkb2, pnkp, ikbkg, cul2, ahnak, stat4, pitx2, afg2b, api5, scaf8, pbx3, abraxas2, bhlhe23, spdef, hoxb8, nsd3, srpk2, znf628, ebf1, kif23, otud7a, ddx19b,
fezf1, mcm3ap, tbxt, snai1, hmbox1, g2e3, rad17, recql4, tbx15, kpna4, dyrk2, LOC116407555, chd1, bhlhe40, six2, snip1, tfdp2, znf250, lhx8, mef2c, egln1, etv4, lhx5, LOC100488006, rfc2,
hoxb1, gbx2.2, LOC101733761, xrn2, skil, ptpn13, LOC101731488, LOC116407805, lhx1, nr2c2, ewsr1, pds5a, LOC116411622, wac, lig1, zbtb6, clp1, mki67, pogz, nsmce4a, foxp3, LOC101731927, znf84l, ets2, nfat5,
zic2, irf4, etv2, ventx1, jazf1, zc3h3, anxa1, fbh1, adnp, LOC100487439, cdca5, scx, ccnt2, hlf, znf347, sp1, LOC105947079, LOC108648782, cul4b, eya4, id3, sim1, LOC105948311, cebpa, hoxc8,
vgll1, LOC105945432, hmga2, nxn, fam120b, mlx, chd7, huwe1, dlst, zic5, tsnax, zbtb38, arid5b, znf654, smarca5, foxe1, ylpm1, LOC101732730, hoxa9, zmynd8, nr2e3, mafa, LOC101733242, ehmt2, rbm26,
ssbp4, elf1, zbtb37, LOC100492975, gli3, ubxn2a, ubr5, sumo2, brd2, znf407, flii, trmt6, figla, nfe2l1, ptbp3, nkx2-3, psmb1, zbtb47, clu, irf6.2, zfpm2, mllt6, LOC116406475, inka1, ubc,
LOC101733262, dlx1, gchfr, LOC100497984, kat6a, LOC100491743, LOC101732098, mnx1, cux2, LOC116407552, mycbp2, LOC116411612, znf81, znf721, hoxd3, smndc1, LOC116407576, ezh1, sh3bgrl2, foxg1, LOC116407550, purb, cdt1, atf6, LOC116407591,
ubxn7, aen, hmx3, mixer, eya3, mafb, klf15.2, fbxo32, znf160, myog, znf484, arid3a, creb3l1, epas1, bcl11a, LOC105948379, gadd45a, nobox, znf853, mynn, fubp1, hoxa2, erg, prrx2, otx2,
srsf9, otx1, sox11, rfx3, zbtb39, zbtb17, fhl3, usb1, LOC100488903, prmt2, znf830, LOC105947726, LOC100490559, hoxa1, pgr, mybl1, snai3, cry1, LOC116406487, lrpprc, brf2, midn, limd1, sod1, neurod4,
tbx20, sox15, nr4a3, sp8, xlcgf26.1l, nlk, nr1d1, zbtb46, cdk1, en1, tdg, anp32e, foxp1, LOC101732411, en2, fli1, LOC116407560, esco2, tia1, ccndbp1, nfxl1, samhd1, cited4, jpt2, tfap2e,
smg1, zbtb42, LOC100337651, znf674, polh, spopl, banf2, LOC101732603, snrnp200, msc, znf281, LOC108647837, gbx2, ppard, LOC116410816, hsph1, rragc, zeb2, tfap2a, satb1, nfatc2, sirt1, tcf19, zfhx3, prop1,
klf4, tlx2, sp2, noazfp, pax5, hnf1b, anapc11, znf205, cacybp, parp10, znf383, tada2a, rxrg, prpf39, usp28, smarca1, LOC116407564, mcm6, pdcd4, LOC105945499, dclre1a, ubap2, cdk19, hnf4b, eef1e1,
smc1a, eif1ad, LOC116411608, mkks, atn1, ripply2.2, nr0b2, ube2z, LOC116408069, nkx3-3, pitx1, nr1i2, atrx, znf395, mef2d, onecut2, LOC108644826, hopx, nr1d2, LOC108644829, LOC105945441, ints11, nkx2-5, srebf1, tle4,
tdp1, haspin, a1cf, LOC101732022, cenph, LOC101731067, atf5, znf33a, LOC116407533, nr1h2, znf44, igf2bp3, LOC108644777, tc2n, znf350, celf5, h2bc21, sbno1, esco1, gtf2b, phox2a, irf6, zscan2, foxf1, mbd4,
cul5, tiparp, LOC100485218, polk, hes6.2, znf236, rev1, LOC116407631, myc, LOC101732856, inka2, LOC108645272, cabin1, akirin2, sia4, LOC101735118, dach2, rfx2, bix1.2, mycbp, LOC105945406, brd4, ncoa3, six6, lin54,
mcm9, bach2, sf1, tbx2, fbxo25, cdk2ap2, cdkl5, h2az1, foxm1, esr2, h2ac7, zbtb45, ppp1r13b, kdm4b, mbd3, crtc1, crtc3, hsf3, six4, paxbp1, LOC101731414, nfic, hif1an, klhl15, csrp2,
thrsp, LOC101734247, znf432, kmt5a, csrp1, hoxc3, LOC100493685, LOC100486032, zc4h2, cdca7, prkce, nrip1, csrp3, wwtr1, LOC116411615, irf3, znf503, ppp1cb, chd4, LOC101732789, evx1, rorb, lmx1b.2, nfia, klf17,
ventx1.2, gcm2, ino80d, ahnak3, hes7.2, nkx3-2, apex2, tcf15, LOC105947707, meis1, sall1, fen1, LOC108644474, msh6, LOC549508, kat7, runx3, nmral1, LOC108645569, zbtb33, smc6.2, znf638, irf8, csrnp2, fus,
cdx1, nxf1, tbxt.2, ppil4, rbm38, psma4, tcfl5, mis18a, senp6, tp53bp1, cdkn1a, bcl11b, ing5, runx2, znf770, nr1h5, LOC108648817, rax2, ccnh, cdkn1b, LOC101732149, LOC108648856, sia3, hoxd8, gtf3c1,
grhl1, trmt61a, dmrt1, cmtr1, celf1, zbtb40, phf1, prpf39.2, qki, soho1, LOC108647923, dnd1, prdm15, mtf2, lhx6, esx1, scaf4, LOC116411617, tcea3, fgf1, dmbx1, pax6l, phox2b, rfx7, LOC100490068,
iws1, myrf, lancl2, top2a, rragd, emx1, msrb1, LOC108647921, smyd4, znf207, stat1, hoxd9, smarcb1, gata5, LOC100487535, LOC101733166, foxp4, hoxc11, prx, tsc22d1, tet3, hoxc13, LOC100485943, nab1, ppargc1b,
sim2, birc2, LOC100488377, tshz1, anp32a, rarg, LOC100486155, smc5, foxd3, LOC101731555, zbtb8a, wt1, thrb, gadd45g, sprtnl2, tma16, ebf2, tox, larp6l, morc1, mob2, h2ax, znf665l, hnrnpc, znf184,
rfx6, sall4, sub1, elk4, clk2, helt, rfc1, zc3hc1, evx2, dmtf1, ahrr, parn, zbtb34

Genes annotated directly: located in, ISS; IEA | is active in, IBA (73):
abraxas1, adprs, agtpbp1, airim, akirin1, alyref, arb2a, aurkb, batf, brd9, ccnf, cdin1, crbn, crebl2, cul3, dbr1, donson, egr1, fbxo5, foxa2, foxb1, foxc1, foxd1, foxd4l1, foxi1,
foxi2, foxi3, foxi3.2, hes1, hes4, hesx1, hikeshi, id2, insm1, kdm8, ldb1, lmo2, mad2l2, mael, mcidas, mettl14, ncbp1, nlk.2, nr2c1, nr6a1, pax3, pclaf, plk1, pnrc2, prmt1,
qtman, ran, rbbp7, rbm5, rnf168, rnmt, setd6, sox1, sox13, sox17a, sox18, sox2, sox3, sox7, spop, sprtn, tesc, ufm1, usp15, vcp, zgpat, znf703, znf750

Genes annotated directly: located in, IEA; ISS (8):
pbx1 ncoa2 pou2f1 rbm8a mcm10 larp7 rpa2 rpa1

Genes annotated directly: located in, IEA; ISS | is active in, IBA (12):
wtap, nap1l1, tfap2b, pbx2, irx2, crx, irx1, khdc4, setdb2, zic3, cited2, irx3

Genes annotated directly: located in, ISS | is active in, IBA (5):
- alkbh5 (alkB homolog 5, RNA demethylase)
- lin28a (lin-28 homolog A)
- chfr (checkpoint with forkhead and ring finger domains, E3 ubiquitin protein ligase)
- rgn (regucalcin)
- rmnd5a (required for meiotic nuclear division 5 homolog A)

Genes annotated directly: is active in, IBA (1046):
fbxo38, mypop, usp37, bag1, LOC116406786, mtus2, recql5, LOC101734449, gpat3, clip1, LOC100488131, yod1, cdkl1, ube2e1, usp1, tsr2, LOC116407977, hspb2, ncoa4, creb3l3, ascc1, rps3, ube2l3, LOC116411996, mob3a,
wdr38, det1, prkab1, c4h11orf58, TGas113e22.1, trdmt1, rraga, pp2d1, h3c13, rrn3, inpp5e, pank2, LOC101731958, rnaseh1, creb3, LOC100486598, ctnnb1, uba1, gamt, LOC101731396, LOC116410991, ubn2, dicer1, LOC108644487, atr,
stra8, LOC108647598, anxa9, vrk3, exd3, kcnip3, brca2, LOC100493745, ppm1b, lgals9c, aurka, birc7, scai, LOC101733517, ppp2r5e, LOC108648246, plk5, LOC100498074, nono, ankrd42, LOC101730406, hdgfl3, LOC116406451, hspb8, rassf1,
LOC101734556, cuta, mapk13, synpo2, rbm46, LOC116406872, ip6k1, cul1, clip2, usp36, LOC116410949, cdk4, ctnnd2, ppp2r5b, prkab2, srsf5a, fmnl2, LOC101732692, LOC116407061, perm1, ube2e3, sumo3, casz1, ccdc59, ccnp,
srrd, csnk2a1, LOC108648783, rfx4, dhx30, hnrnpr, LOC116408872, LOC100488959, hspa8, ybx2, LOC100216020, eif6, ddias, ptpn2, rabggtb, LOC100494858, LOC100488890, nudt4, LOC105945140, pabpc1, atxn7, piezo1, LOC101733151, atf3, brd3,
phf24, fam50a, parp14, btg3, dyrk3, commd5, LOC101735025, mbd5, cdk16, sprn, pomp, usp18, hoxd11, ptpn22, tex10, themis, uba6, LOC101731865, actr10, naif1, hmg20b, mob1a, hsp70, LOC116410952, cnppd1,
angel2, LOC116410975, mob3c, tdrp, anks6, pou2af2, iqgap1, ago3, usp42, rbp2, n4bp2l2, ovca2, nsun2, LOC116407994, purg, ddx5, zbtb7c, MGC75753, prkcql.11, hsp90aa1, samd7, ammecr1, LOC116407632, LOC108648813, aspscr1,
hdgf, LOC105948375, ferd3l, pttg1ip, ecd, sertad1, nrl, LOC116407562, LOC101732991, shld2, pcbp3, usp47, LOC116409531, pbxip1, LOC100491574, fign, sbno2, LOC116408057, LOC105945412, MGC145685, rbm7, znf48, ttk, LOC100488597, pde2a,
btbd18, LOC116410877, eapp, eif4b, zpr1, adnp2, LOC101731454, uba3, psmd1, ccdc137, usp24, fmn2, LOC101734217, LOC108648262, LOC105947701, mapk8, exog, ccno, ptp4a1, nfe2, daw1, ppp6r3, pus3, LOC116407842, psmd2,
cic, LOC116412350, LOC116406538, hsp30d, cc2d1a, bivm, sirt7, LOC101730868, nfs1, nr3c2, TGas081o10.1, prr7, h2ac21, rtca, spag8, eif2ak4, atoh8, pcbp2, mapk10, LOC101730649, sox12, LOC116411062, stox2, ubn1, trib1,
dnase1l3, LOC116411646, ttf2, LOC100492687, gpx4, LOC116406574, znf451, rexo5, olig1, LOC116412407, crabp2, ube3d, sergef, nhlh2, mesp2, LOC101730287, myg1, LOC100496857, ankra2, ccnq, LOC100492569, thibz, cdk2, gcna, smarcd1,
jmjd4, apbb2, cryab, sfpq, dtymk, LOC116410377, znf804a, psmd8, fam120c, pkia, bnc1, pin4, trmt10c, tesk1, LOC100495796, LOC101733770, LOC116408712, akt1, piezo2, rbms2, nek7, rassf5, fxr1, axin2, asb8,
aptx, gpatch1, rabl6, nupr1, mapk11, LOC101731023, apbb3, vrk1, cdk14, plag1, rbm27, kif11, nudt16, basp1, h2bc11, ptpn12, fgf14, hand1, c8h19orf47, dclk3, tal1, parg, fgf12, prkra, hspa4,
habp4, kinx, meak7, jade3, ark2c, zglp1, zkscan8, pla2g4a, LOC116411659, ciart, LOC100485062, bcl2l12, apbb1, KIAA1614, LOC105947819, LOC100496042, cenpp, LOC101734907, LOC116410955, LOC100489490, LOC105946182, hint1, banf1, clip3, LOC101730772,
nlrp1, cdca4, oaz2, LOC116411774, ube2d1, ube2d4, XB5953084, leng8, anxa5, lpin1, cdc25b, rgs7bp, chek2, h2bc12, xrn1, LOC116411524, cgas, ube2n, cdkn2b, zc3h12c, olig3, arpc2, LOC116407669, LOC101733194, taldo1,
LOC116407822, agap2, sirt2, mob3b, mtor, bnip3l, minpp1, ppig, ccnj, LOC101734050, LOC116412329, sgk3, clul1, zc3h12b, cdk15, LOC105947157, LOC101732587, top3a, cirsr, nfil3l, mettl23, LOC101734833, sgk2, ybx3, LOC116406782,
prkag1, bach1, bora, kif3b, lmo1, syncrip, wdr53, mypopl1, LOC100489188, mbd6, tob1, zc3h12a, itpa, pank1, sertad2, elac1, ufsp2, LOC116407962, LOC116406960, ipmk, ccdc85b, cdc25c, asb4, LOC101733255, jmjd6,
ccdc71l, LOC116409534, ncoa7, LOC100490339, dusp8, creb3l4, pttg1ip2, kif20b, pkmyt1, LOC101734627, ddx10, LOC108645636, LOC100497175, ubox5, LOC116407766, anxa3, rad54l, LOC100485144, vrk2, ppm1f, fgf11, LOC116412098, akt2, LOC116412044, anxa1.3,
plk3, hnrnpu, rbbp6, ccnb2, birc6, usp9x, LOC116412446, pno1, tcim, btg1, ppp6r2, btg2, h2ac12, proser1, ppp2r1a, psmd13, ccdc124, trib2, tex264, LOC108648814, XB5964270, fam172b, LOC108645640, LOC105947067, LOC100487218,
LOC116411993, arid4a, nufip1, las1l, ammecr1l, itpkc, exd2, ptpn18, atmin, mespb, LOC100496047, sap18, dhx36, maea, LOC105946896, mob1b, rack1, btg5, drosha, anxa6, LOC116406873, ybx1, LOC100490513, LOC105948124, lrrc41,
mob2.2, LOC116412353, klhl31, henmt1, sorbs1, cep170, LOC100144974, ube4a, piwil4, LOC116408600, ccni2, cdk17, csnk1g1, chchd10, pald1, kdm5a, msh4, cc2d1b, nlrc5, LOC100491113, gsk3a, LOC116411536, XB5907626, cenpf, rcan2,
ggnbp2, mespa, dnajc9, sertad3, tcf24, sirt3.2, cpeb4, leprotl1, ddx11, LOC101732325, usf3, mknk2, csnk1g2, pithd1, tex15, rfxap, lmo4, rexo4, LOC100494223, LOC116407927, LOC100489821, cdk10, tubg1, prkag3, psmd5,
ccna2, LOC100495736, cpeb1, LOC101732196, LOC100491855, LOC101730448, agap3, mdfic, brat1, irf2bp2, LOC101734323, LOC108644489, dapk1, LOC116410522, LOC105948370, tesk2, LOC101734255, rnf25, mknk1, ptp4a2, prkcz, rad54b, pkr2, ptges3l, hsp30e,
usp12, LOC116406540, nol9, gemin5, dlgap5, cry4, LOC116410989, wtip, LOC100498424, cdk5, LOC116410929, rassf2, pank4, usp35, ppp2r5a, LOC101730829, msh3, serbp1, paxx, znhit6, phf6, LOC100490531, itpka, mapk1, rgs12,
ago4, LOC101730243, usp12b, LOC116412413, znf609, senp1, ccnb5, coq7, LOC101735032, ddx51, frx1l, trhd, dnase1, LOC100488129, fam53c, cdk6, khnyn, mapk12, znf300, resf1, srsf6, ppp6r1, pcbp1, wdr76, stk35l,
LOC101734839, XB5887600, elf5l, LOC101730464, LOC105947584, clip4, LOC101734900, LOC101733987, plk2, mcmdc2, LOC101734398, LOC116407826, dnase1l2, mettl22, synpo, LOC116408059, nyap2, XB5772073, usp7, fam53a, LOC116410523, tshz2, ccnb1.2, def6, fos,
smyd1, glrx3, calb1, lgals9b, LOC116410990, ccna1, anxa10, rel, ugdh, poldip3, ugdhl, bnc2, LOC108645673, LOC101732909, bub1b, atf6b, LOC101731435, neurog1, atad5, zc3h11a, trmt112, chn2, suv39h1, asb2, hspa1b,
neurog3, usp40, olig2, tp53inp1, sec16a, LOC100498287, srfbp1, tnpo2, LOC100493932, LOC100488442, LOC116410992, fabp4, mapk7, LOC101735020, ppcs, anxa4, LOC101732362, c3h2orf42, bola2B, ube2h, csnk1g3, pard6g, cdc25a, lats2, vcl,
ankrd35, cul4a, ddx17, fgf13, rbp1, mx1, zfp90, syap1, sobp, pdcd2, rsph1, LOC100498204, LOC116412225, nkap, LOC100488817, ak9, srsf1, LOC100485739, nucleolin, LOC105948306, anxa7, LOC101733582, rbp5, ttc4, myrfl,
fli1b, sirt3, fabp2, LOC105946713, LOC116412229, fbxo43, pgbd5, LOC100493456, ntaq1, prkci, mapk12 (provisional), oaz1, LOC116410375, cetn4, ppargc1a, bub1, zbp1, LOC116410537, LOC105945216, psmd9, LOC100493584, ptf1a, LOC101734218, trmt9bl, lmo3,
sac3d1, LOC101731405, tsnare1l, dnase1l1, LOC101731619, jmjd8, samsn1, anxa13, top3b, LOC101734025, drc5, LOC105945150, oxr1, trmt10a, kif20a, cdk13, cdkl4, sp110, tcerg1l, LOC116407745, scgn, mtf1, optn, knl1, ccni,
ppp2r1b, LOC101730247, LOC116406784, ccnb3, fabp3, urm1, wbp2, pkib, rbms1, LOC101732837, eif4enif1, LOC101734301, mdfi, LOC116410376, padi2, rbm15b, ankfy1, alpk3, dyrk1a.2, LOC100497432, msh5, sash3, kpna1, riok2, nploc4,
ppp4r2, traip, ngly1, ccdc69, rtf2, hspa13, XB5765667, ttbk1, cdc7, cdk18, shmt1, LOC116407963, LOC101731378, ccar1, cxcl9, fosl1, ccnb1, prkch, arid4b, plk4, cdip1, ddx4, tbcb, krbox5, xpo5.2,
endog, pabir2, fto, angel1, LOC100492519, LOC101734139, xrra1, npat, ccdc82, LOC116410902, gpatch8, jade2, anxa1.2, nfkbid, LOC100491383, trmt1, lrrfip1, lpin3, LOC116407815, ecpas, ago2, ubl5, impa2, pspc1, eif2ak3,
phf13, chm, rgs14, lpin2, LOC100498620, bag5, hspb7, tob2, ppp1r11, LOC100489207, cdkn2c, themis2, gmeb1, trmt1l, LOC116406874, LOC105945763, nfe2l3, ralyl, pawr, cry2, lmcd1, rsrc1, fosb, batf3, gpatch2,
ltv1, pabir3, bnip3, rbms3, fubp3, racgap1.2, tdrd10, nudt5, crebrf, LOC100490872, LOC116406942, trmt9b, tbck, limk2, gcg.2, fam193b, zbtb7b, rgs22, twist1, tldc2, vegt, cramp1, lin28b, wbp2nl, trrap,
ifrd1, phf3, litafd, snd1, tmem250, nvl, ddx3x, meioc.2, LOC100144966, LOC116406835, lmo4.2, trmt10b, LOC116411776, usp34, rps27a, LOC116411063, LOC100485051, LOC116407520, cdan1, mlf1, LOC100498470, pank3, LOC105945375, kpna7, dapk3,
apobec2, LOC116412420, pabpc4, LOC108645362, LOC100492960, XB1001094, blvrb, prmt9, btg5.2, LOC100496148, rangrf, ip6k2, pmp2, anxa11, tp53inp2, hspa2, LOC100496184, zfc3h1, anxa2, LOC101731094, prkacb, ttbk2, LOC116411068, LOC100489238, wdr70,
kpnb1, rcan1, rmp64, XB5965586, LOC101735024, ntan1, csnk1a1, olig4, btg4, hnrnpk, pdcd5, mapk15, btg5.3, LOC100488761, nedd8, LOC116407512, hspa1l, LOC116407819, hdhd3, crabp1, fibp, psmd14, itpkb, rfxank, LOC101735148,
pus7l, gmeb2, LOC116407989, ptges3, eif2ak2, tgs1, usp38, nhlh1, pkp3, piwil3, prdm13, LOC100490294, MGC146893, senp3, carf, hspb6, brwd1, senp7, nhlrc1, cetn2, jup, ccdc174, LOC101732819, znf804b, LOC116412410,
eif2ak1, LOC100489058, calb2, dapk2, neurog2, pard6b, hspa1a, spocd1, prkag2, stox1, flacc1, LOC108648819, pkp4, LOC448531, csnk1e, nsmce3, lgals9, nktr, brwd3, cpeb2, faf1, nsmf, mlf2, ppp1ca, cipc,
fabp6, LOC116406464, eef1g, rai2, LOC101735263, smyd3, hspa5, synpo2l, smarcd2, mplkip, raly, LOC116406955, scnm1, XB1017155, fosl2, psmd4, depdc1, prcc, zxdc, mapk14, LOC116410947

GO term: nucleus
A membrane-bounded organelle of eukaryotic cells in which chromosomes are housed and replicated. In most cells, the nucleus contains all of the cell's chromosomes except the organellar chromosomes, and is the site of RNA synthesis and processing. In some species, or in specialized cell types, RNA metabolism or DNA replication may be absent.
Identifier: GO:0005634
Synonyms: cell nucleus
Parent terms: is a intracellular membrane-bounded organelle
Child terms with annotated genes: nuclear envelope (162); nuclear lumen (943); nuclear inclusion body (1); germ cell nucleus (3); pronucleus (1); nuclear protein-containing complex (842)
